Organism: Homo sapiens
Source: Harmonizome dataset GeneRIF Biological Term Annotations
Set type: biological term
Association: gene-biological term associations from literature-supported statements describing functions of genes
Measurement: association by literature curation

Genes (36):
AIFM1 BAX CDH5 CFTR CHD1L CHFR CPS1 ELANE F2R F2RL1 F2RL2 F2RL3 FUS GP6 H2AX HGF IQGAP2 JTB KLK1 MMP9 MTOR NR1I2 PARD3 PARD6A PARG
PARP1 PIK3CA PLAUR PRKCQ PRTN3 RAC1 RNF146 SPP1 TFF2 TIAM1 VWF

Set: par
